Organism: Xenopus laevis
Source: Gene Ontology annotations
Aspect: molecular function
Evidence codes: IEA electronic annotation; ISS sequence or structural similarity

Genes annotated directly (2):
- pten.S (phosphatase and tensin homolog S homeolog): enables, IEA
- pten.L (phosphatase and tensin homolog L homeolog): enables, IEA; ISS

GO term: phosphatidylinositol-3,4,5-trisphosphate 3-phosphatase activity
Catalysis of the reaction: phosphatidylinositol-3,4,5-trisphosphate + H2O = phosphatidylinositol-4,5-bisphosphate + phosphate.
Identifier: GO:0016314
Synonyms: PI(3)P 3-phosphatase activity; PI(3,4,5)P3 3-phosphatase activity; PtdIns(3,4,5)P3 3-phosphatase activity
Parent terms: is a phosphatidylinositol trisphosphate phosphatase activity
